Organism: Bos taurus
Source: Gene Ontology annotations
Aspect: biological process
Evidence codes: IBA biological aspect of ancestor; IEA electronic annotation

Genes annotated directly (1):
- ASNS (asparagine synthetase (glutamine-hydrolyzing)): involved in, IEA; IBA

GO term: L-asparagine biosynthetic process
The chemical reactions and pathways resulting in the formation of asparagine, (2S)-2-amino-3-carbamoylpropanoic acid.
Identifier: GO:0070981
Synonyms: L-asparagine anabolism; L-asparagine biosynthesis; L-asparagine formation; L-asparagine synthesis
Parent terms: is a aspartate family amino acid biosynthetic process
